Phenotype: resistance to chemicals: increased (clozapine)
Species: Saccharomyces cerevisiae S288C
Database: Saccharomyces Genome Database phenotype annotations
Parent terms: is a resistance to chemicals: increased

Genes whose perturbation gives this phenotype (5):
- BIM1 (microtubule-binding protein BIM1): reduction of function, systematic mutation set PMID:34663920
- COX17 (copper metallochaperone COX17): overexpression, classical genetics PMID:20226027
- MCK1 (serine/threonine/tyrosine protein kinase MCK1): reduction of function, systematic mutation set PMID:34663920
- MDL1 (ATP-binding cassette permease MDL1): null, classical genetics PMID:39065789
- RPC53 (DNA-directed RNA polymerase III subunit C53): reduction of function, systematic mutation set PMID:34663920
